Drugs and their targets in the Therapeutic Target Database (DSigDB)
Organism: Homo sapiens

Rimonabant hydrochloride: inhibitor of CNR2, CNR1
CHEMBL385653: inhibitor of CNR2, CNR1
CHEMBL385994: inhibitor of CNR2, CNR1
CHEMBL238359: inhibitor of CNR2, CNR1
CHEMBL219027: inhibitor of CNR2, CNR1
NAPHTHYRIDINONE: inhibitor of CNR2, CNR1
CHEMBL260483: inhibitor of CNR2, CNR1
895155-26-7: inhibitor of CNR2, CNR1
CHEMBL382728: inhibitor of CNR2, CNR1
CHEMBL260253: inhibitor of CNR2, CNR1
AM-630: inhibitor of CNR2, CNR1
CHEMBL263385: inhibitor of CNR2, CNR1
KM-233: inhibitor of CNR2, CNR1
CHEMBL374937: inhibitor of CNR2, CNR1
CHEMBL498346: inhibitor of CNR2, CNR1
CHEMBL235585: inhibitor of CNR2, CNR1
Nabilone: inhibitor of CNR2, CNR1
CHEMBL524822: inhibitor of CNR2, CNR1
CHEMBL219556: inhibitor of CNR2, CNR1
Pravadoline: inhibitor of CNR2, CNR1
AM-1714: inhibitor of CNR2, CNR1
CHEMBL265933: inhibitor of CNR2, CNR1
CHEMBL261495: inhibitor of CNR2, CNR1
CHEMBL408777: inhibitor of CNR2, CNR1
JWH-120: inhibitor of CNR2, CNR1
CHEMBL1213721: inhibitor of CNR2, CNR1
CHEMBL219580: inhibitor of CNR2, CNR1
CHEMBL217969: inhibitor of CNR2, CNR1
CHEMBL259518: inhibitor of CNR2, CNR1
CHEMBL218202: inhibitor of CNR2, CNR1
CHEMBL220180: inhibitor of CNR2, CNR1
AM 404: inhibitor of CNR2, FAAH, CNR1
CHEMBL555563: inhibitor of CNR2, FAAH, CNR1
Tolcapone: inhibitor of COMT; drug s of COMT
CHEMBL197115: inhibitor of COMT
BIE: inhibitor of COMT
3,5-dinitrocatechol: inhibitor of COMT
ENTACAPONE: inhibitor of COMT; drug s of COMT
Nebicapone: inhibitor of COMT
AGN-PC-0MV02B: inhibitor of COMT
